Extracranial germ cell tumor childhood
Homo sapiens, Enrichr library Rare Diseases GeneRIF ARCHS4 Predictions

Set type: genes associated with a disease
Resource: https://www.ncbi.nlm.nih.gov/gene/about-generif

Genes (200):
ABCC1, ABL1, ACIN1, ACTN1, ACTN4, AKT1, AKT1S1, ANAPC2, ANKRD52, AP3D1, APH1A, ARFGAP1, ARHGEF11, ARHGEF2, ATN1, ATXN2L, ATXN7L3, BAG6, BAX, BCAR1, BCL9L, BLTP2, BSG, BTBD2, CALR,
CANT1, CAPNS1, CARM1, CCAR2, CCDC71, CDC42BPB, CENPB, CHD4, CHERP, CHMP4B, CHPF2, CIC, CLCN7, CLPTM1, CMTR1, CNOT12, CNOT3, CPSF7, CSNK1G2, CTDSP2, CTNNA1, DAPK3, DCAF15, DDB1, DHX37,
DLST, DNM2, DVL3, EEF2, EIF3B, EIF4G1, EIF4H, ERF, FAM168B, FBRS, FBXL19, FLII, FLNA, FSCN1, GAK, GALNT2, GANAB, GATAD2A, GCN1, GNAI2, GNB1, GNB2, GPR107, GRINA, GTF3C1,
HCFC1, HDGF, HDLBP, HIRA, HNRNPL, HNRNPUL1, HNRNPUL2, HYOU1, ILF3, INCENP, INF2, INPPL1, INTS1, ISY1-RAB43, KDM5C, KHSRP, KLF16, LAMP1, LASP1, LMNB1, LMNB2, LRP10, LRRC59, LZTS2, MAPKAPK2,
MGAT4B, MINK1, MLEC, MLLT1, MOGS, MYH9, MYO1C, MYO9B, NACC1, NCOR2, NDST1, NELFB, NFE2L1, NIBAN2, NOP9, NPLOC4, NUCB1, OGFR, PACSIN2, PBX2, PCNX3, PGAP6, PHRF1, PIP5K1A, PKM,
PLCB3, PLCG1, PLEKHM2, PLXNB2, PNPLA6, POLR2A, PPP6R1, PRKCSH, PRPF19, PRPF8, PRR12, PRRC2A, PRRC2B, PSMD3, PTBP1, PTPA, PTPN23, PXN, RAB35, RAB5C, RAD23B, RAVER1, RCC2, REXO1, SART1,
SBF1, SBNO2, SCAF1, SCRIB, SDF4, SEC16A, SEC61A1, SELENON, SENP3, SEPTIN9, SF1, SH3BP5L, SHC1, SKI, SLC39A7, SLC4A2, SMARCD1, SMG5, SPINDOC, SREBF2, SRRT, STRN4, SUPT5H, SUPT6H, SURF4,
SYMPK, SZRD1, TAF15, TAOK2, TCF3, TFE3, TKT, TMEM250, TMEM259, TRAF7, TRIM28, TTYH3, U2AF2, UBA1, UBTF, UPF1, USP19, USP5, VCP, WDR1, XAB2, YKT6, ZC3H7B, ZDHHC5, ZNF865
